microRNA set: Luc7l3
Species: Mus musculus
Database: miEAA, miRTarBase mature

microRNAs (5):
- mmu-miR-362-5p
- mmu-miR-340-5p
- mmu-miR-425-5p
- mmu-miR-17-5p
- mmu-miR-149-5p
